Gene set: ei24
Species: Homo sapiens
Database: Harmonizome dataset GeneRIF Biological Term Annotations
Description: etoposide induced 2.4. This gene encodes a putative tumor suppressor and has higher expression in p53-expressing cells than in control cells and is an immediate-early induction target of p53-mediated apoptosis. The encoded protein may suppress cell growth by inducing apoptotic cell death through the caspase 9 and mitochondrial pathways. This gene is located on human chromosome 11q24, a region frequently altered in cancers. Alternative splicing results in multiple transcript variants. Pseudogenes of this gene have been defined on chromosomes 1, 3, 7, and 8. [provided by RefSeq, Feb 2014] (NCBI Entrez Gene Database, 9538)
Set type: biological term
Association: gene-biological term associations from literature-supported statements describing functions of genes
Measurement: association by literature curation

Genes (5):
- CHEK1 (checkpoint kinase 1)
- E2F1 (E2F transcription factor 1)
- EI24 (EI24 autophagy associated transmembrane protein)
- KPNB1 (karyopherin subunit beta 1)
- TP53 (tumor protein p53)
